Organism: Schizosaccharomyces pombe
Source: PomBase single-locus phenotype annotations

Genes whose perturbation gives this phenotype (1):
- dcd1 (deoxycytidylate deaminase): dcd1delta (deletion, Chromatography) PMID:22927644

Phenotype: increased cellular dATP level
A cell phenotype observed in the vegetative growth phase of the life cycle in which the amount of dATP measured in a cell is higher than normal.
Identifier: FYPO:0002570
Synonyms: increased cellular dATP level during vegetative growth
Parent terms: is a increased level of substance in cell during vegetative growth
